Organism: Homo sapiens
Source: Enrichr library CellMarker 2024
Set type: marker genes of a cell type
Resource: http://bio-bigdata.hrbmu.edu.cn/CellMarker/

Genes (9):
KLRB1 DPP4 CD7 CD4 CD8A CD5 RAG2 THY1 RAG1

Gene set: T Cell Thymus Human
